Organism: Homo sapiens
Source: Harmonizome dataset COMPARTMENTS Text-mining Protein Localization Evidence Scores
Set type: cellular component
Association: protein-cellular component associations from automated text-mining of biomedical literature
Measurement: association by text-mining

Genes (126):
AFDN CDH1 PALS1 NECTIN1 VCL JUP TJP1 DSP DSG2 CDH2 CRB1 PKP2 CDH5 PLEKHA7 NECTIN2 CAMSAP3 C4B CTNNB1 CLMP CGN EXTL1 PATJ PTPRN2 LIMA1 PTP4A1
GJA1 OCLN ARVCF DSC2 TJP2 SORBS1 GNA12 DSC3 PVR YOD1 MARCHF7 CLDN12 TJP3 CTNND1 NEXN CDH11 CRB3 AIPL1 TEP1 SRC TMEM43 ECT2 PLS1 WASL SHROOM3
PPP1R9B CLDN10 SSX2IP PXN RRAS2 ARHGAP24 KIFC3 PKD1 VILL TNS1 RPGRIP1 CD2AP ARHGAP5 TNKS2 CDH3 CTNNA3 VPS16 PIK3R1 ANKK1 CDC42 PKP3 BASP1 DNM2 GUK1 FTL
FTH1 WNT1 DLC1 PARD6A CLDN7 LIN7A SETD7 NOTCH1 CCL8 LEF1 ZYX PDE4D RAC2 FYN PTPRD RND3 CTNNA1 ADGRV1 WIPF2 GUCY2D NPHP1 PTPN12 RAB13 SLC16A1 MARVELD2
PARVA TPM1 CTNND2 THBS1 GPC1 PCDH15 DLL4 RASD1 ELL TECTA MIR21 SRRM1 ATP2A1 S100B GLB1 GAD2 F8 AGAP2 CRX PTPN11 EZR CDH23 MYH2 MYO1B CLDN1
CTTN

Set: cell-cell adherens junction
An adherens junction which connects a cell to another cell. (Gene Ontology, GO_0005913)
